# JNK1 (mitogen-activated protein kinase 8)

Organism: Homo sapiens
Source: KEA3, The Kinase Library library
Content: substrates predicted from peptide-array kinase motifs

Predicted substrates (745):
TBC1D10B, STIM1, LARP6, BTBD7, CDK13, PCNT, TNK2, TACC2, CDHR5, TBC1D12, DCAF10, AMPH, PTBP2, NACC1, PLEKHH1, ZFAT, BCL6, OSBPL5, CRTC2, HDAC6, IFT74, SNX4, ZNF521, AJUBA, DACT3,
RUNX1T1, RING1, ABCA2, ARHGEF10, ZBTB17, BANP, NDE1, PLEKHG3, SENP3, KMT2D, ZBTB7A, TMEM200A, ZNF609, BAZ2A, DMAC1, GORAB, SMG8, PNKP, NAB1, GIT2, PARG, AHDC1, MED19, ATF7IP, ATXN2L,
SETD1A, BCL2, RIN1, NUMBL, MAP3K11, PRMT5, ZC3H18, SNX19, WIZ, SLC6A17, CENPV, EP300, ADPRS, RGL2, EGLN1, TNS4, PI4K2A, PPFIA3, MARCKSL1, SH2D3C, MICAL3, NR3C1, PITPNM3, CRACDL, SZT2,
ZCCHC8, PIKFYVE, RAPGEF6, AHRR, CAMSAP2, NCOR2, ACACA, ZNF592, SVIL, SYNPO2, MEPCE, CDC20, RPRD1A, TRIM47, SCRIB, TRIM24, LHX3, PIEZO1, TUSC1, STX4, POLR1A, ERF, GSR, ANAPC1, ATF7IP2,
YJU2B, PRX, ARAF, DEAF1, TBX2, NRBP1, IFT140, WRNIP1, KIF15, CSDC2, KATNIP, ATF7, AFTPH, AGAP2, PCF11, RRP12, CRK, TET3, PDE8A, PRR3, OFD1, RUSC1, EP400, INKA2, PPARA,
MBD3L3, FMN2, GPRIN1, SYTL1, SETD1B, MRTFA, TASOR2, SEC24C, DAZAP1, RELT, NHSL3, GTPBP1, PROSER3, NPEPPS, TRIM16, SMARCC1, KMT2C, MUS81, BBX, SLCO4A1, COL7A1, NHERF2, FBRSL1, FLNB, MCOLN1,
CDC25B, TCF20, ASH1L, TAP2, POLR1F, UBR4, GBF1, COL1A1, PKN2, GAS2L1, LMNB1, CIAPIN1, RCOR3, JPH2, GAGE1, RNPC3, ZNF142, AXIN2, TFE3, SH2B3, ARFGEF1, DOT1L, COLGALT1, SNX20, KDM3B,
KDM6B, MAF, TAF4B, FMNL2, SPNS1, IRS2, KLRG2, WNK2, MGRN1, BCL11B, FAM117A, INPPL1, TRAK2, CENPN, RBL1, PLK4, GPKOW, SMTNL2, SP3, NEURL4, COL4A2, DTL, RRP1, STBD1, SAMHD1,
ARID1B, PDZK1, HABP4, KLC2, PUF60, NCAPH2, PLEKHM1, ZFP36L2, PPP1R37, MAP3K1, RELL1, LAMA1, IRF2BP1, NAV1, IL2RB, SASH3, RGL3, GAGE6, RAPH1, USP36, ASPSCR1, ZC3H4, GLI3, USP19, BICD1,
CDX2, DENND4C, SALL3, NR4A2, AKIRIN2, RNF216, TPRN, POLR2A, TP53, PHC2, GIGYF1, NEFH, FLVCR1, SHC1, SEC24B, ZIC5, APC, ADRB1, PHACTR4, GATA6, SIRT1, ANO8, ARHGAP25, TP53BP1, PTPRZ1,
MBD3L2B, BRD10, ARHGAP5, OGFR, HPS4, SNX2, TFPT, ISL1, FOXM1, ATG2A, FOXO3, INAVA, SEPTIN5, KIF4A, REPIN1, MSI1, UBR2, BOD1L1, RPS6KB1, PERM1, BABAM1, ARHGEF11, NSUN2, GAGE2B, MECP2,
YBX2, MECOM, SIPA1, FLNA, PIM2, ARID1A, KIF13B, KBTBD11, MARCKS, MICALL1, ZBTB3, PHLPP1, SPNS2, PRR12, SPEN, ZNF764, PALM2AKAP2, SQSTM1, NPDC1, SFPQ, MAP4K2, RPRD2, GAGE8, SHROOM1, NR2F1,
COBL, LRBA, PRKCE, RALGAPA1, TRIM3, CBARP, NAA30, LRP6, SMARCD2, DUSP8, ZNF503, KIAA0930, FAM171A2, PHC1, PHRF1, GNG2, ZNF385A, SP110, RASIP1, UNCX, TRIP10, PALMD, TLCD2, PRAG1, CCDC9,
CEP164, DENND2B, MCL1, CHD4, ARAP1, SPINDOC, PLEKHO2, ANK2, SYTL2, ADD1, NACA, NUMA1, SLC4A1AP, NEFM, RHOT2, ETV6, REST, ERBB2, ARHGEF2, AKAP11, AFF2, NRCAM, DES, MYO3B, ZFHX3,
DOCK8, SOCS6, ZZEF1, CSF1, SACK1D, IFI16, NFIX, ARMCX3, TRIM56, UTP14A, HOXC9, RICTOR, FOXO4, PAGR1, MED12L, CAD, FARP2, LARP4B, GAGE2E, SKA3, NUP62, VARS1, TEX2, KLHDC7B, ZNF444,
ORAI1, PHLDB1, HSH2D, RASAL2, CLCC1, HSF1, FCGRT, TPX2, TANC1, FAM193A, MRGBP, PRUNE1, RCC1, CGAS, TRIM28, DCAF5, SHROOM3, FNTA, CAPRIN2, CSNK1D, EAF2, PHF23, RTEL1, PPARGC1B, MIDEAS,
NCKAP5L, POLR3D, WASF2, SRCAP, ZZZ3, SPRY2, CABIN1, ZFPM1, TWIST1, ABL1, AHNAK2, KMT2B, VPS13A, SNX14, CCNT2, PAXBP1, KANSL1, MED12, GAGE4, PLPP3, SORBS3, KLF2, RPTOR, DDX51, CHAMP1,
ACVR2A, IKZF4, REV3L, MCPH1, ZW10, PLEKHA6, MLLT6, CHST14, SIPA1L3, INO80B, NCOR1, TTC31, DLC1, TTBK1, FOXL2, BCL9, FOXK1, AKIRIN1, TMUB1, RSBN1L, AKAP12, PIAS4, LRP5, MAST1, NRBP2,
MITF, TADA3, DUSP4, FGFR4, CCDC9B, RBBP8, NBEAL2, ZNF692, CDAN1, RBFOX2, SAMD1, FOXN3, LIN9, FANCM, PML, YBX3, CCDC97, SHROOM2, TRIM2, DAB2, ITPKB, ZNF513, DYRK2, KNDC1, PSPC1,
POLDIP3, SREBF2, JUN, KDM4B, ABLIM2, SH3BP5, FCER2, BTK, SPTBN2, KCTD18, GAGE2D, FOXC1, MAGEA11, IL17RA, MAP1A, SMC4, MAVS, SLC19A1, MAP1B, SUPV3L1, AFDN, RANBP10, ZBTB21, PRR5-ARHGAP8, LIFR,
PALLD, ARHGEF17, AFF1, MYBBP1A, PWWP2A, GAGE2A, PPP4R3A, SULT4A1, ARFGAP1, KPNA2, ABCD1, ZNF777, FAAP100, RASSF6, CNOT12, DPH1, MAP3K6, PNKD, GAGE2C, SRGAP3, MED15, SOX3, ARHGEF5, PDE3B, FILIP1,
ARHGAP29, MEF2D, ANKRD12, TPPP, TNIK, PRUNE2, EML3, ARHGEF35, SLC35D3, MBD3L2, MAFB, KMT2A, OSR2, SSH3, GJA1, RBBP8NL, ANK3, HVCN1, ZNF646, EXPH5, SYN1, PELP1, ELK1, ALX4, REM2,
SLC12A7, FHDC1, TTN, KIAA0586, TRMT10A, LMOD2, TP53BP2, CHD9, GAB1, MAPKAPK2, HMGCS2, CDC25C, MTCL1, SASH1, DTX1, NR3C2, RBM17, CCDC88B, AFF4, CAVIN3, SHKBP1, LYL1, CUL9, MAST2, PHF2,
ZMYM3, IRS1, ZNF446, TMEM163, CBX8, PALM3, MYLK, NECTIN4, AKAP13, SAMD14, MAFG, MAZ, MKNK1, IFT88, LRRC20, DPF2, SOX15, ZCCHC24, MYO9A, LURAP1, POLR2B, SMTN, ITPRID2, SLAIN2, POP1,
TRPS1, CYS1, ZBTB7B, TBC1D1, MACF1, SACK1H, WDR62, WDR47, SHANK3, HYCC2, USP8, PRR15, MEF2A, MAFA, MAPKAPK5, PRKCH, ZNF524, TRIO, SCAND1, GAK, SYBU, SSH1, GAGE5, ADAT1, CTU1,
SNAPIN, SEMA4B, REPS1, AFAP1, MAP2, ARHGAP8, KRI1, PACS2, EIF4ENIF1, EGFR, DAXX, ARHGEF18, CLPB, VASN, DCAF6, NCF1, PPP1R3G, PPP1R10, PRR36, SLMAP, ADRA1D, TNS1, JUND, DDX59, ARHGAP45,
GARRE1, PHF10, BLM, COL12A1, HUWE1, SRRM2, GON4L, ZNF318, YJU2, MPP2, EIF4G3, POLA1, TEF, HIC1, FAM120A, BAHCC1, MN1, SEC14L1, GORASP2, HDAC9, PACSIN3, SYT11, TCF3, SCAF1, SLX4,
PPRC1, CACNA1S, RHBDF1, LCP2, TNRC6A, BTBD1, TOP2B, MDC1, ARHGAP27, HSF4, USP42, HROB, LMNB2, ZBTB40, HEXIM2, TNRC18, BRCA1, FKBP15, JPT1, RALGAPA2, TCF4, TOMM22, ALMS1, PKD2, SRRM1,
PPP1R3F, RRBP1, BAP1, MAP7D3, ATN1, NAT10, IKBKG, RUNDC1, PAGE1, FOXJ2, MPND, PRDM16, CRYBG3, SLC35F2, WRAP53, EDRF1, LRP2, YLPM1, DBN1, TONSL, MAPT, TOM1L2, OBSCN, ENTR1, TSC22D4,
IRF1, TRERF1, ATF7-NPFF, RFX7, SPAG9, EHBP1, STAU2, MYO9B, DNMBP, TEAD4, OCLN, TAF5L, SYNM, ARHGEF40, CTNNB1, ATXN7L2, FBF1, MED14, SH3BP5L, RAB11FIP3
